Phenotype: Severe hydrocephalus
Species: Homo sapiens
Database: Human Phenotype Ontology gene annotations
Identifier: HP:0006882
Parent terms: is a Hydrocephalus

Genes with this phenotype in their diseases (1):
- HYLS1 (HYLS1 centriolar and ciliogenesis associated): hydrolethalus syndrome 1 (OMIM:236680, 47/56)
